Transcription factor: AT2G20110 (part 2 of 2)
Species: Arabidopsis thaliana
Database: AGRIS AtRegNet

DAP-seq targets, PMID 27203113, continued:
AT4G03726, AT4G03824, AT4G03876, AT4G03910, AT4G03920, AT4G03923, AT4G03926, AT4G03950, AT4G04070, AT4G04175, AT4G04190, AT4G04290, AT4G04293, AT4G04296, AT4G04300, AT4G04310, AT4G04313, AT4G04315, AT4G04320, AT4G04340, AT4G04404, AT4G04408, AT4G04460, AT4G04480, AT4G04530,
AT4G04547, AT4G04600, AT4G04601, AT4G04630, AT4G04635, AT4G04730, AT4G04745, AT4G04760, AT4G04880, AT4G04925, AT4G04957, AT4G04960, AT4G04985, AT4G04990, AT4G05060, AT4G05090, AT4G05091, AT4G05145, AT4G05370, AT4G05460, AT4G05510, AT4G05523, AT4G05556, AT4G05583, AT4G05590,
AT4G05594, AT4G05595, AT4G06493, AT4G06494, AT4G06522, AT4G06530, AT4G06533, AT4G06535, AT4G06536, AT4G06549, AT4G06609, AT4G06635, AT4G06636, AT4G06638, AT4G06646, AT4G06676, AT4G06700, AT4G06748, AT4G06750, AT4G06752, AT4G07380, AT4G07390, AT4G07435, AT4G07454, AT4G07470,
AT4G07515, AT4G07522, AT4G07675, AT4G07720, AT4G07747, AT4G07770, AT4G07790, AT4G07803, AT4G07806, AT4G07862, AT4G07935, AT4G07950, AT4G07970, AT4G08025, AT4G08028, AT4G08033, AT4G08035, AT4G08072, AT4G08078, AT4G08107, AT4G08134, AT4G08136, AT4G08145, AT4G08151, AT4G08190,
AT4G08230, AT4G08240, AT4G08262, AT4G08263, AT4G08270, AT4G08280, AT4G08340, AT4G08347, AT4G08360, AT4G08380, AT4G08395, AT4G08400, AT4G08406, AT4G08420, AT4G08430, AT4G08450, AT4G08455, AT4G08460, AT4G08485, AT4G08530, AT4G08540, AT4G08550, AT4G08570, AT4G08593, AT4G08596,
AT4G08602, AT4G08630, AT4G08650, AT4G08652, AT4G08680, AT4G08690, AT4G08691, AT4G08710, AT4G08720, AT4G08800, AT4G08820, AT4G08850, AT4G08868, AT4G08869, AT4G08872, AT4G08875, AT4G08876, AT4G08910, AT4G08949, AT4G08990, AT4G09012, AT4G09060, AT4G09100, AT4G09150, AT4G09170,
AT4G09313, AT4G09316, AT4G09340, AT4G09390, AT4G09530, AT4G09587, AT4G09630, AT4G09644, AT4G09647, AT4G09649, AT4G09660, AT4G09670, AT4G09770, AT4G09790, AT4G09810, AT4G09875, AT4G09890, AT4G10060, AT4G10080, AT4G10112, AT4G10130, AT4G10170, AT4G10190, AT4G10290, AT4G10390,
AT4G10450, AT4G10490, AT4G10500, AT4G10507, AT4G10520, AT4G10530, AT4G10613, AT4G10780, AT4G10910, AT4G11160, AT4G11170, AT4G11175, AT4G11180, AT4G11190, AT4G11230, AT4G11300, AT4G11310, AT4G11393, AT4G11400, AT4G11430, AT4G11770, AT4G11930, AT4G11945, AT4G12050, AT4G12060,
AT4G12140, AT4G12260, AT4G12405, AT4G12426, AT4G12520, AT4G12530, AT4G12650, AT4G12900, AT4G12917, AT4G12930, AT4G12950, AT4G13070, AT4G13160, AT4G13200, AT4G13400, AT4G13455, AT4G13530, AT4G13600, AT4G13611, AT4G13615, AT4G13620, AT4G13680, AT4G13730, AT4G13760, AT4G13970,
AT4G14105, AT4G14135, AT4G14160, AT4G14200, AT4G14370, AT4G14420, AT4G14548, AT4G14620, AT4G14622, AT4G14740, AT4G14743, AT4G14780, AT4G15040, AT4G15060, AT4G15390, AT4G15430, AT4G15470, AT4G15563, AT4G15650, AT4G15820, AT4G15975, AT4G16030, AT4G16146, AT4G16165, AT4G16195,
AT4G16200, AT4G16460, AT4G16530, AT4G16660, AT4G16770, AT4G16920, AT4G17000, AT4G17310, AT4G17765, AT4G17790, AT4G17810, AT4G17840, AT4G17990, AT4G17998, AT4G18180, AT4G18282, AT4G18380, AT4G18395, AT4G18440, AT4G18570, AT4G18650, AT4G18660, AT4G18720, AT4G18815, AT4G19239,
AT4G19380, AT4G19390, AT4G19400, AT4G19420, AT4G19430, AT4G19500, AT4G19510, AT4G19530, AT4G19645, AT4G19730, AT4G19740, AT4G19770, AT4G19829, AT4G19930, AT4G19940, AT4G19950, AT4G19970, AT4G20000, AT4G20006, AT4G20320, AT4G20450, AT4G20480, AT4G20830, AT4G20980, AT4G21363,
AT4G21660, AT4G21920, AT4G22090, AT4G22265, AT4G22320, AT4G22450, AT4G22545, AT4G22580, AT4G22758, AT4G22770, AT4G22870, AT4G22900, AT4G22960, AT4G23080, AT4G23090, AT4G23103, AT4G23670, AT4G23740, AT4G23820, AT4G24025, AT4G24060, AT4G24130, AT4G24200, AT4G24300, AT4G24590,
AT4G24630, AT4G24820, AT4G24950, AT4G24973, AT4G25020, AT4G25400, AT4G25410, AT4G25940, AT4G27240, AT4G27450, AT4G27890, AT4G27930, AT4G28080, AT4G28405, AT4G28480, AT4G28703, AT4G28890, AT4G29640, AT4G29654, AT4G30470, AT4G30910, AT4G31190, AT4G31290, AT4G31680, AT4G31790,
AT4G31875, AT4G31980, AT4G32020, AT4G32240, AT4G32480, AT4G32800, AT4G32860, AT4G33040, AT4G33420, AT4G33780, AT4G33985, AT4G34330, AT4G34450, AT4G34588, AT4G34730, AT4G34790, AT4G34920, AT4G35070, AT4G35120, AT4G35295, AT4G35360, AT4G35710, AT4G36420, AT4G36460, AT4G36791,
AT4G37022, AT4G37030, AT4G37080, AT4G37100, AT4G37190, AT4G37210, AT4G37290, AT4G37520, AT4G37880, AT4G37950, AT4G38080, AT4G38650, AT4G39672, AT4G39760, AT4G39795, AT4G39830, AT4G39838, AT4G39860, AT5G01090, AT5G01250, AT5G01380, AT5G01890, AT5G02090, AT5G02420, AT5G02690,
AT5G02950, AT5G03090, AT5G03180, AT5G03330, AT5G03668, AT5G03850, AT5G03944, AT5G04010, AT5G04045, AT5G04267, AT5G04270, AT5G04310, AT5G04347, AT5G04386, AT5G04680, AT5G04860, AT5G05250, AT5G06050, AT5G06180, AT5G06260, AT5G06830, AT5G07685, AT5G07810, AT5G08010, AT5G09460,
AT5G09461, AT5G09462, AT5G09463, AT5G09755, AT5G09850, AT5G09960, AT5G09975, AT5G10210, AT5G10340, AT5G10560, AT5G10730, AT5G10946, AT5G11090, AT5G11412, AT5G11830, AT5G11940, AT5G11960, AT5G12340, AT5G12350, AT5G12420, AT5G13130, AT5G13181, AT5G13360, AT5G13370, AT5G13770,
AT5G13830, AT5G14370, AT5G14500, AT5G15120, AT5G15270, AT5G15670, AT5G16030, AT5G16120, AT5G16800, AT5G17010, AT5G17080, AT5G17340, AT5G17350, AT5G17570, AT5G17580, AT5G17590, AT5G17630, AT5G17720, AT5G17795, AT5G17820, AT5G17830, AT5G18610, AT5G18700, AT5G19015, AT5G19095,
AT5G19100, AT5G19110, AT5G19165, AT5G19172, AT5G19175, AT5G19210, AT5G19240, AT5G19257, AT5G19880, AT5G20370, AT5G20430, AT5G20440, AT5G20450, AT5G20550, AT5G20700, AT5G20885, AT5G21105, AT5G21125, AT5G21130, AT5G21535, AT5G21950, AT5G21960, AT5G22100, AT5G22150, AT5G22160,
AT5G22170, AT5G22210, AT5G22520, AT5G22555, AT5G22590, AT5G22600, AT5G22791, AT5G22870, AT5G22960, AT5G22970, AT5G23110, AT5G23212, AT5G23250, AT5G23460, AT5G23540, AT5G23665, AT5G23700, AT5G24070, AT5G24130, AT5G24190, AT5G24200, AT5G24206, AT5G24210, AT5G24230, AT5G24320,
AT5G24352, AT5G24370, AT5G24480, AT5G24593, AT5G24600, AT5G24760, AT5G24830, AT5G24880, AT5G24890, AT5G24915, AT5G24990, AT5G25000, AT5G25010, AT5G25020, AT5G25102, AT5G25270, AT5G25280, AT5G25305, AT5G25310, AT5G25360, AT5G25400, AT5G25410, AT5G25415, AT5G25420, AT5G25422,
AT5G25430, AT5G25451, AT5G25625, AT5G25754, AT5G25757, AT5G25820, AT5G25840, AT5G25940, AT5G25950, AT5G25955, AT5G26015, AT5G26020, AT5G26080, AT5G26090, AT5G26150, AT5G26233, AT5G26250, AT5G26262, AT5G26270, AT5G26290, AT5G26350, AT5G26610, AT5G26617, AT5G26620, AT5G26630,
AT5G26640, AT5G26670, AT5G26730, AT5G26749, AT5G26760, AT5G26770, AT5G26810, AT5G26840, AT5G26848, AT5G26850, AT5G26912, AT5G26970, AT5G27035, AT5G27037, AT5G27220, AT5G27238, AT5G27240, AT5G27345, AT5G27430, AT5G27480, AT5G27490, AT5G27495, AT5G27500, AT5G27606, AT5G27700,
AT5G27750, AT5G27760, AT5G27800, AT5G27820, AT5G27845, AT5G27880, AT5G27885, AT5G27920, AT5G27930, AT5G28052, AT5G28143, AT5G28170, AT5G28200, AT5G28225, AT5G28232, AT5G28253, AT5G28270, AT5G28295, AT5G28300, AT5G28463, AT5G28465, AT5G28468, AT5G28469, AT5G28487, AT5G28491,
AT5G28497, AT5G28500, AT5G28524, AT5G28535, AT5G28545, AT5G28620, AT5G28641, AT5G28642, AT5G28660, AT5G28664, AT5G28671, AT5G28672, AT5G28690, AT5G28712, AT5G28715, AT5G28720, AT5G28740, AT5G28800, AT5G28823, AT5G28824, AT5G28830, AT5G28845, AT5G28850, AT5G28894, AT5G28897,
AT5G28940, AT5G28950, AT5G28960, AT5G28996, AT5G29015, AT5G29020, AT5G29613, AT5G29624, AT5G29708, AT5G29720, AT5G30060, AT5G30420, AT5G30440, AT5G30490, AT5G30495, AT5G30532, AT5G30584, AT5G31927, AT5G32060, AT5G32072, AT5G32082, AT5G32103, AT5G32470, AT5G32471, AT5G32628,
AT5G32630, AT5G32975, AT5G33175, AT5G33200, AT5G33220, AT5G33253, AT5G33260, AT5G33285, AT5G33315, AT5G33330, AT5G33380, AT5G33390, AT5G33393, AT5G33420, AT5G33806, AT5G34560, AT5G34780, AT5G34790, AT5G34829, AT5G34847, AT5G34849, AT5G34869, AT5G34871, AT5G34890, AT5G34903,
AT5G34905, AT5G35110, AT5G35111, AT5G35118, AT5G35120, AT5G35130, AT5G35160, AT5G35200, AT5G35207, AT5G35230, AT5G35250, AT5G35290, AT5G35340, AT5G35370, AT5G35405, AT5G35420, AT5G35425, AT5G35430, AT5G35460, AT5G35470, AT5G35480, AT5G35510, AT5G35525, AT5G35535, AT5G35540,
AT5G35570, AT5G35580, AT5G35605, AT5G35608, AT5G35610, AT5G35680, AT5G35688, AT5G35710, AT5G35735, AT5G35810, AT5G35860, AT5G35890, AT5G35915, AT5G35918, AT5G35923, AT5G35926, AT5G35930, AT5G35945, AT5G35970, AT5G35995, AT5G36000, AT5G36090, AT5G36185, AT5G36226, AT5G36240,
AT5G36270, AT5G36293, AT5G36300, AT5G36903, AT5G36937, AT5G36990, AT5G37010, AT5G37017, AT5G37030, AT5G37080, AT5G37120, AT5G37140, AT5G37150, AT5G37351, AT5G37380, AT5G37383, AT5G37440, AT5G37442, AT5G37470, AT5G37474, AT5G37475, AT5G37476, AT5G37520, AT5G37530, AT5G37540,
AT5G37560, AT5G37590, AT5G37620, AT5G37790, AT5G37795, AT5G37872, AT5G37880, AT5G37890, AT5G37940, AT5G37960, AT5G37980, AT5G37990, AT5G38000, AT5G38005, AT5G38020, AT5G38030, AT5G38037, AT5G38090, AT5G38096, AT5G38160, AT5G38180, AT5G38195, AT5G38210, AT5G38212, AT5G38275,
AT5G38340, AT5G38440, AT5G38460, AT5G38540, AT5G38590, AT5G38690, AT5G38750, AT5G38820, AT5G38830, AT5G38840, AT5G38930, AT5G38940, AT5G38960, AT5G39090, AT5G39220, AT5G39240, AT5G39365, AT5G39470, AT5G39493, AT5G39520, AT5G39670, AT5G39850, AT5G39870, AT5G39895, AT5G40000,
AT5G40150, AT5G40310, AT5G40450, AT5G40460, AT5G40605, AT5G40640, AT5G40700, AT5G40710, AT5G40830, AT5G40860, AT5G40981, AT5G41300, AT5G41380, AT5G41390, AT5G41400, AT5G41420, AT5G41580, AT5G41630, AT5G41640, AT5G41774, AT5G41810, AT5G41840, AT5G41890, AT5G41900, AT5G41970,
AT5G42150, AT5G42190, AT5G42210, AT5G42223, AT5G42235, AT5G42310, AT5G42330, AT5G42370, AT5G42405, AT5G42420, AT5G42460, AT5G42530, AT5G42565, AT5G42567, AT5G42591, AT5G42640, AT5G42660, AT5G42825, AT5G42830, AT5G42895, AT5G42930, AT5G42940, AT5G42957, AT5G42960, AT5G43000,
AT5G43035, AT5G43065, AT5G43401, AT5G43405, AT5G43410, AT5G43420, AT5G43620, AT5G43640, AT5G43740, AT5G43745, AT5G43790, AT5G43920, AT5G43930, AT5G44000, AT5G44260, AT5G44283, AT5G44390, AT5G44400, AT5G44440, AT5G44450, AT5G44520, AT5G44550, AT5G44555, AT5G44565, AT5G44568,
AT5G44570, AT5G44600, AT5G44770, AT5G44820, AT5G44830, AT5G44860, AT5G44973, AT5G45095, AT5G45190, AT5G45200, AT5G45210, AT5G45240, AT5G45280, AT5G45350, AT5G45510, AT5G45630, AT5G45660, AT5G45790, AT5G45850, AT5G45910, AT5G45960, AT5G45973, AT5G46060, AT5G46200, AT5G46230,
AT5G46500, AT5G46770, AT5G46820, AT5G46910, AT5G47070, AT5G47150, AT5G47160, AT5G47260, AT5G47510, AT5G47730, AT5G47900, AT5G47930, AT5G47940, AT5G47950, AT5G47980, AT5G48020, AT5G48050, AT5G48110, AT5G48140, AT5G48310, AT5G48460, AT5G48510, AT5G48515, AT5G48570, AT5G48590,
AT5G48595, AT5G48655, AT5G48675, AT5G48700, AT5G48710, AT5G48830, AT5G49120, AT5G49525, AT5G49665, AT5G49860, AT5G49870, AT5G50000, AT5G50050, AT5G50070, AT5G50140, AT5G50150, AT5G50290, AT5G50330, AT5G50361, AT5G50423, AT5G50460, AT5G50780, AT5G50801, AT5G50840, AT5G50860,
AT5G50915, AT5G51105, AT5G51300, AT5G51320, AT5G51740, AT5G51790, AT5G51800, AT5G51845, AT5G51930, AT5G52020, AT5G52140, AT5G52272, AT5G52610, AT5G52760, AT5G52850, AT5G53420, AT5G53700, AT5G53710, AT5G53775, AT5G53900, AT5G53910, AT5G53940, AT5G54050, AT5G54148, AT5G54220,
AT5G54240, AT5G54340, AT5G54520, AT5G54569, AT5G54790, AT5G55060, AT5G55530, AT5G55560, AT5G55960, AT5G55970, AT5G55980, AT5G56240, AT5G56260, AT5G56840, AT5G56920, AT5G57100, AT5G57340, AT5G57510, AT5G58020, AT5G58370, AT5G58830, AT5G58900, AT5G59050, AT5G59140, AT5G59350,
AT5G59360, AT5G59540, AT5G59770, AT5G59790, AT5G59990, AT5G60000, AT5G60160, AT5G60320, AT5G60330, AT5G60470, AT5G60700, AT5G60730, AT5G60800, AT5G60945, AT5G61100, AT5G61180, AT5G61412, AT5G61590, AT5G61660, AT5G61990, AT5G62550, AT5G62620, AT5G62750, AT5G62900, AT5G63087,
AT5G63220, AT5G63620, AT5G64130, AT5G64250, AT5G64341, AT5G64342, AT5G64343, AT5G64590, AT5G64690, AT5G64820, AT5G65040, AT5G65340, AT5G65660, AT5G65676, AT5G65685, AT5G66420, AT5G66535, AT5G66607, AT5G66650, AT5G66658, AT5G66670, AT5G66800, AT5G66950, AT5G67000, AT5G67050,
AT5G67245, ATA1, ATCHX7, ATCSLA09, ATCTH, ATG8B, ATGA2OX3, ATHM2, ATK2, ATL15, ATL43, ATL8, ATM1, ATN1, ATPD, ATPI4K ALPHA, ATR2, ATSDI1, ATSIK, ATSYP24, ATSYTF, ATTPS6, ATUBC2-1, ATXR2, AUL1,
AVA-P2, AZG2, AZI1, B73, BAG3, BAM2, BAM3, BAP1, BARS1, BAS1, BAT1, BCA6, BEL1, BG1, BGAL15, BGAL5, BGLU1, BGLU21, BGLU22, BGLU27, BGLU31, BGLU32, bHLH071, BHLH32, bHLH34,
BIGYIN, BIM1, BIN2, BIP1, BIP2, BLH4, BLH5, BLH6, BME3, BOA, BOR4, BR6OX2, BRC1, BRG1, BRI1, BRS1, BSK11, BSL1, BSMT1, BST1, BT1, BUB3.1, BUD2, BXL1, BZIP17,
bZIP2, bZIP23, bZIP42, bZIP43, bZIP70, BZIP9, BZO2H3, CAC2, CAD1, CAF1a, CAM1, CAM6, Cand2, CASP, CAX2, CAX3, CBL2, CBP20, CBP60G, CcdA, CCOAMT, CCP2, CCT, CDF2, CDF3,
CDKC;1, CDPK2, CER1, CER4, CGLD27, CHL, CHR23, CHX10, CHX15, CHX18, CHX24, CIA2, CID11, CID8, CIPK16, CIPK17, CIPK18, CIPK22, CIPK23, CIPK25, CIPK4, CIPK5, ckl12, CKX2, CLA1,
CLASP, CLC-A, CLC-C, CLE11, CLE14, CLE19, CLE2, CLE42, CLE43, CLE7, CLH2, CLPC1, CM1, CML11, COBL8, COL4, COPT4, COW1, COX6B, CP1, CPD, CPFTSY, CPI1, CPK13, CPK21,
CPK22, CPK23, CPL3, CPN60A, CPSRP54, CPZ, CRCK2, CRF10, CRF4, CRF6, CRF8, CRK, CRK1, CRK10, CRK21, CRK36, CRK38, CRK39, CRK5, CRL, CRR7, CRY1, CRY3, CSLA01, CSLA02,
CSLB04, CSLD2, CSLD6, CSN5B, CSN6B, CTC1, CTF2B, CUE1, cwINV6, CYC1BAT, CYCA1;1, CYCA2;1, CYCA2;3, CYCA3;4, CYCD2;1, CYCD4;1, CYCJ18, CYP5, CYP51G1, CYP702A1, CYP702A2, CYP702A3, CYP702A5, CYP702A7P, CYP705A12,
CYP705A4, CYP706A7, CYP707A1, CYP708A2, CYP711A1, CYP716A2, CYP718, CYP71A13, CYP71A15, CYP71A16, CYP71A22, CYP71B12, CYP71B14, CYP71B17, CYP71B18, CYP71B19, CYP71B20, CYP71B21, CYP71B22, CYP71B25, CYP71B35, CYP71B6, CYP72A14, CYP76C1, CYP78A9,
CYP79C2, CYP81F3, CYP82C2, CYP82C3, CYP86A1, CYP86A4, CYP86A7, CYP86A8, CYP87A2, CYP89A2, CYP89A5, CYP90D1, CYP94C1, CYP94D1, CYP96A4, CYP96A5, CYT1, CYTOSLEEPER, D6PK, DAR4, DAYSLEEPER, DCF, DCL4, DD18, DEAR2,
DEAR3, DEG3, DEK1, DFL1, DGAT3, DGK5, DHNAT2, DIS2, DIT2.1, DL1, DL1E, DMC1, DML2, DMR6, DMS11, DPBF2, DPD1, DR4, DRB2, DREB2A, DRP3A, DWA1, DWA3, DXR, EARLI1,
EB1a, ECS1, ECT1, ECT10, EDA2, EDA32, EDA9, EGY1, EHD2, EIF2, eIFiso4G2, EIL2, EIN2, EIR1, ELF4-L2, ELM1, ELP6, EMB1030, emb1129, EMB1241, emb1273, emb1345, emb1473, EMB2656, EMB2745,
EMB2754, EMB2759, EMB2761, EMB2763, EMB2813, EMB2816, EMB3111, EMB3142, EMB976, EME1B, EML2, ENODL4, ENP, ENT4, ENT6, ENT7, EPF2, ERD15, ERD2, ERD4, ERD5, ERDL6, ERF1, ERF11, ERF14,
ERF3, ERF4, ERF71, ERF8, ERH3, ESB1, ESE2, ESE3, ESK1, ESL1, ESM1, ESP, ETFBETA, EXGT-A3, EXL3, EXLA1, EXO70D1, EXO70E1, EXO70H5, EXO70H7, EXP26, EXPA15, EXPA19, EXPA21, EXPA9,
EXPB1, F8H, FAD3, FAF1, FAH1, FAR1, FAR5, FAR8, FAS2, FBA6, FBD1, FBH2, FBR12, FBS1, FBW2, FC2, FEI2, FEZ, FIP37, FLA1, FLA7, FLP, FLP1, FMA, FMO GS-OX1,
FRA1, FRO8, FRS11, FRS2, FRU, FSD2, FT, FTA, FTM1, FTSH8, FUS9, FUT11, FUT12, FUT9, FVE, G18E, G2484-1, G3Pp1, G4, GA2OX2, GA2OX6, GA3, GAD3, GAE4, GAE6,
GAI, GALK, GAMMA-TIP, GASA3, GATA1, GATA2, GATA27, GATA29, GATA4, GATA9, GATL10, GATL3, GATL6, GATL7, GAUT11, GBF6, GC6, GDI, GDU1, GDU3, GDU4, GDU5, GDU6, GDU7, GEK1,
GER1, GF14 PHI, GH3.3, GH3.4, GH9B17, GH9B7, GH9B8, GH9C2, GHS1, GILT, GIP1, GIS2, GL2, GLIP1, GLIP3, GLK2, GLR2.5, GLX2-5, GNL1, GolS4, GolS7, GPAT3, GPT2, GPX8, GRF13,
GRF2, GRF3, GRF6, GRP-3, GRP14, GRP9, GrxC5, GRXS13, GRXS17, GS2, GSA1, GSL09, GSL1, GSR2, GSTF9, GSTU12, GSTU23, GSTU26, GSTU27, GSTU5, GSTU6, GSTZ2, GTB1, GTE6, GTR1,
GTR2, GulLO2, GUS3, HA1, HA8, HAC2, HAF01, HAK5, HAP13, HB-2, HB1, HB23, HB34, HB5, HB6, HCD1, HCF164, HCF244, HDA15, HDG10, HDG8, HEMA2, hemb2, HEXO3, HIRA,
HK1, HKT1, HMA3, HMA5, HMGB4, HMGS, HO4, HOG1, HOL1, HON4, HON5, HPL1, HSD6, HSFA1D, HSFA6B, HSP81-3, Hsp81.4, HTA11, HTB2, HXK3, IAA15, IAA28, IAA31, IAMT1, IBH1,
IBR1, ICK1, ICK3, ICK5, ICK6, ICL, ICR1, ICS2, IDD12, IDD2, IDD4, IDD5, IDL3, IGMT2, IGMT3, IKU1, ILL3, ILL6, ILR3, IM, IMPA-4, IMPA-7, IND, IOS1, IP5PI,
IPP1, IPT5, IPT7, IPT8, IPT9, IQD13, iqd17, IQD23, IQD29, iqd9, IRE, IREG2, IRT1, IRX1, IRX14, IRX9, J11, J2, JAX1, JAZ10, KAN2, KAS III, KAT1, KAT5, KCS17,
KCS18, KCS8, KEA5, KIN11, KINESIN-13A, KING1, KNAT1, KNAT3, KNAT4, KNAT5, KOR2, KP1, KRP2, KUP10, KUP9, LAC2, LACS6, LAG1, LARP1a, LAZ5, LBD10, LBD26, LBD42, LCBK1, LCR1,
LCR16, LCR17, LCR20, LCR29, LCR34, LCR36, LCR37, LCR38, LCR40, LCR42, LCR47, LCR48, LCR49, LCR5, LCR50, LCR51, LCR52, LCR63, LCR73, LCR81, LEC1, LEC2, LEJ2, LGO, LHCB2.1,
LHCB2.2, LHCB3, LIL3:1, LOG1, LOG6, LOG9, LOL1, LOX1, LOX4, LRB3, LRR XI-23, LSH1, LSH10, LSH3, LSM3B, LSM8, LSP1, LTP, LTP3, LTPG1, LTPG2, LUG, LUP5, LURE1.1, LURE1.3,
LURE1.6, LURP1, LYK4, LYM2, M17, MAD1, MAF1, MAG2, MAK10, MAKR1, MAKR5, MAKR6, MAM1, MAPKKK18, MAPKKK19, MAPKKK5, MBD13, MC4, MCT1, MDAR1, MDAR4, MDH, MED21, MEE11, MEE31,
MEE56, MEE57, MEE8, MEKK1, MES1, MES11, MES13, MES9, MGDC, MGP, MIF2, MIOX2, MIPS1, MIR156f, MIR159c, MIR161, MIR162a, MIR164c, MIR165a, MIR166b, MIR167c, MIR172a, MIR319b, MIR393b, MIR395c,
MIR395e, MIR396a, MIR396b, MIR397a, MIR405b, MIR406, MIR426, MIR830, MIR847, MIR857, MIR866, MIR867, MIR868, MIRO1, MIS12, MKK10, MKK9, MKS1, MLO1, MLP168, MLP34, MMD1, MMH-1, MNP, MOS1,
MOS2, MPC, MPK10, MPK17, MPK18, MPK5, MRN1, MSL10, MSL9, MSRB2, MSRB9, MT3, MTO1, MVP1, MYB0, MYB1, MYB100, MYB101, MYB108, MYB112, MYB115, MYB117, MYB118, MYB15, MYB27,
MYB3, MYB305, MYB34, MYB36, MYB39, MYB43, MYB48, MYB53, MYB55, MYB62, MYB65, MYB7, MYB70, MYB73, MYB77, MYB83, MYB85, MYB86, MYB94, MYB96, MYC2, MYC3, NAC012, NAC014, NAC045,
NAC046, NAC047, NAC061, NAC067, NAC070, NAC071, NAC074, NAC080, NAC100, NAC13, NADP-ME3, NAI1, NANA, NAS4, NCED2, NCED3, NCED5, NdhT, NdhU, NDL2, NEK3, NET1B, NET1C, NF-YA7, NF-YB8,
NF-YC5, NGA1, NGA4, NHD1, NHO1, NIA2, NIC3, NIG, NIMIN1, NIP1, NIP4;2, NIR1, NIT1, NIT2, NIT3, NLM1, NodGS, NOGC1, NPC3, NPQ4, NPQ6, NRPA2, NRPD2A, NRPE3B, NRPE7,
NRT1.5, NRT1:2, NRT2.6, NSH3, NSH5, NSP4, NUB, NUB1, NUDX25, NUP155, OBE2, OFP13, OFP18, OFP3, OFP7, OFP8, OPR3, OPT8, ORG4, ORP1D, ORP2A, ORP2B, ORTHL, OS9, OSB3,
OST1, OTP51, OTS2, OXA1, P4H5, P58IPK, PAA2, PAD3, PAF1, PAL4, PAP10, PAP11, PAP12, PAP15, PAP19, PAP3, PAP5, PARVUS, pBRP2, PBS3, PCFS4, PDE135, PDE331, PDF1A, PDF2,
PDLP7, PDV1, PEN1, PEN2, PEN3, PERK15, PERK4, PES1, PFD5, PFK6, PFN2, PG1, PG2, PGM2, PGSIP4, PGY2, PHB6, Phox1, PHR2, PHS1, PHT1;1, PHT1;3, PHT1;6, PHT2;1, PI-4KBETA1,
PI-4KBETA2, PIL5, PIP1;4, PIP2;5, PIP2;8, PIP2A, PIP2E, PIRL3, PIRL9, PIT1, PK1B, PKR2, PLA2-BETA, PLA2A, PLAT1, PLE, PLL4, PLP1, PLPB, PLR1, PMAT1, PMAT2, PME31, PMR5, PMT1,
PMT2, PNG1, PP2-A11, PP2-A3, PP2-A4, PP2-B14, PP2-B4, PPD1, PPDK, PPI2, PPOX, PR1, PRA1.H, PRB1, PRE1, PRE5, PRHA, PRMT4A, PROPEP3, PRORP3, PRT1, Prx37, PRXCB, PRXR1, PS2,
PSAD-1, PSAL, PSK6, PSS1, PTAC16, PTB1, PTL, PTM, PTR1, PTR6, PUB13, PUB45, PUB8, PUCHI, PUM1, PUM10, PUM11, PUM15, PUM8, PUM9, PUT2, PWD, QUA1, RABA5b, RABG3A,
RAD23D, RAD4, RAD9, RALF1, RALFL14, RALFL27, RALFL34, RALFL4, RAP2.4, RAP2.6, RAP2.9, RAPTOR1, RAV1, RBCS2B, RbcX1, RBL1, RBL7, RBOH F, RBP47B, RCY1, RD21A, RECQ4A, RECQ4B, RECQSIM, REV,
RFR1, RGE1, RGF4, RGL1, RGP1, RGP2, RGP4, RGXT2, RH39, RHA1A, RHA3B, RHD1, RHL41, RHS14, RHS17, RIBA2, RIC10, RIC5, RIE1, RIK, RING, RIPK, RLK1, RLK902, RLM3,
RLP1, RLP42, RNS1, ROC2, ROP2, ROPGEF13, ROPGEF5, ROT4, RPN1A, RPP4, RPT2, RR13, RR17, RR2, RR21, RR24, RRC1, RS41, RSH3, RSL1, RSZ22a, RTFL10, RTFL18, RTFL21, RTFL4,
RTL1, RTNLB13, RUG3, RVE1, RVE2, RWP1, SAC51, SADHU1-2, SADHU3-1, SADHU5-2, SAG21, SAHH2, SAP, SAP7, SAR2, SARK, SC3, SCAMP3, SCAMP4, scpl20, scpl21, scpl31, SCPL32, SCPL43, scpl44,
scpl48, SCPL51, SCPL9, SCRL10, SCRL15, SCRL21, SCRL6, SCRL9, SDE3, SDG21, SDG25, SEC3B, SEH, SEH1H, SEN1, SERK2, SERK4, SERK5, SERPIN1, SESA2, SETH2, SEU, SFR6, SGF29b, SGP2,
SGR4, SHA1, SHM6, SHW1, SIAR1, SIM, SIP1, SIP1A, SIP3, SIS, SK20, SK4, SKD1, SKdZeta, SKP2A, SMC3, SMO1-1, SON1, SOS2, SPC98, SPDS1, SPDS2, SPDS3, SPH1, SPL12,
SPL4, SPL5, SPL7, SPP1, SPPL2, SPR1, SPT42, SQP1, SQP2, SR1, SRO3, SRP2, SS2, STK, STM, STP1, STP4, STZ, SUB1, SUC1, SUC2, SUC5, SUC6, SUE4, SULTR1;1,
SULTR3;1, SUMO3, SUP, SUS1, SUV2, SUVH7, SWEET1, SWEET3, SWEET4, SYN2, SYN3, SYP111, SYP31, SYP32, TAF5, TAR1, TAS3b, TAT7, TBL13, TBL15, TBL2, TBL41, TCL1, TCP1, TCP15,
TCP16, TCP8, TET14, TET5, TET8, TGG1, TH7, THAS1, TIC, TINY2, TK1a, TKI1, TKPR2, TLP18.3, TLP6, TMT1, TO2, TOP1BETA, TOPP6, TOPP8, TOR1, TPD1, TPPD, TPPE, TPPH,
TPR7, TPS04, TPS12, TPS21, TPS5, TPX1, TPX2, TRB1, TRM11, TRM17, TRM22, TRM25, TRM27, TRM33, TRM34, TRM7, TRX2, TS1, TSB1, TT10, TT16, TT2, TT5, TTG1, TTN5,
TUA1, TUB2, TUB3, TUBG1, Tudor2, ty2, U4.2, UBA1A, UBC13, UBC25, UBC37, UBC4, UBP10, UBP17, UBP1A, UBP23, UBP4, UBQ6, UCC3, UCL1, UGD2, UGT71B5, UGT72E3, UGT75B2, UGT84B1,
UGT85A3, UMAMIT17, UMAMIT27, UMAMIT29, UMAMIT31, UMAMIT32, UMAMIT35, UMAMIT38, UMAMIT41, UMAMIT44, UMAMIT45, UND, UPI, UPS5, UVH3, UXS3, VAMP724, VAMP726, VCL1, VGDH1, VHA-A1, VIM4, VPS11, VPS2.1, VPS24.2,
VPS28-2, VSR2, VSR3, VTE1, VTI13, WAVH1, WCRKC2, WDL1, WDR5a, WIP3, WIP4, WIT2, WLIM1, WNK9, WOL, WOX4, WOX8, WPP1, WPP2, WPP3, WR3, WRI1, WRKY10, WRKY17, WRKY27,
WRKY3, WRKY42, WRKY47, WRKY6, WRKY60, WRKY65, WRKY72, WRKY74, WRKY9, WRR4, WSD1, WUS, WVD2, XBAT31, XBAT35, XERO1, XGD1, XIP1, XLG3, XPO1A, XRCC2, XRN2, XT2, XTH1, XTH10,
XTH17, XTH21, XTH30, XTH31, XTH32, XYP2, YSL6, YUC5, YUC8, YY1, ZAT, ZDS, ZF14, ZFP2, ZFP4, ZIP3, ZIP5, ZIP7, ZPR4, ZW18, ZW2, ZW9
